Stabilin-1 interacting chitolectins (S-CHTO)
Drosophila melanogaster, FlyBase gene groups

Identifier: FBgg0000494
Parent terms: subgroup of Glycoside hydrolase family 18 (GH18)

Members (1):
- CG8460 (uncharacterized protein)
